Organism: Homo sapiens
Source: Enrichr library DisGeNET
Set type: genes associated with a disease
Resource: https://www.disgenet.org

Genes (50):
DRD3, RGS2, TOR1A, COMT, MTNR1B, TNF, AKT1, HSPG2, CYP1A2, PPP1R1B, APOE, SLC6A3, NOS3, DRD4, DRD2, CYP3A4, GNAL, GRIN2B, HTR2A, CYP4F3, GLI2, PIP4K2C, PAH, GFRA1, MTNR1A,
SLC18A2, DRD1, ADORA2A, CYP2D6, FUZ, NOS1, HTR2C, GCH1, ARRB2, NQO1, F2R, SOD2, TERC, CYP2B6, PITX2, DECR1, CRYZ, RGS9, BDNF, TFPI, GFRA2, DBH, CNR1, PIP4K2A, CYP17A1

Set: Drug-induced tardive dyskinesia
